# transposable element silencing by piRNA-mediated DNA methylation

Organism: Homo sapiens
Source: Gene Ontology annotations
Aspect: biological process
Evidence codes: IBA biological aspect of ancestor; IEA electronic annotation; ISS sequence or structural similarity

A transposable element silencing mechanism mediated by Piwi-associated RNA (piRNA)-directed DNA methylation. This results in a heterochromatin assembly, a chromatin conformation that is refractory to transcription.

Genes annotated directly (1):
- SPOCD1 (SPOC domain containing 1): involved in, ISS; IBA

Genes annotated directly: involved in, IEA (4):
C19orf84, DNMT3A, DNMT3L, MAEL

Genes annotated directly: involved in, ISS; IEA (6):
FKBP6, PIWIL2, SPIN1, TDRD1, TDRD5, TDRD9

Genes annotated directly: involved in, ISS (4):
DDX4, MOV10L1, PIWIL4, TDRD12

Identifier: GO:0141196
Synonyms: transposable element silencing by piRNA-directed DNA methylation
Parent terms: is a transposable element silencing by heterochromatin formation; is a gene silencing by piRNA-directed DNA methylation
